GO term: DNA endonuclease activity
Species: Saccharomyces cerevisiae S288C
Database: Gene Ontology annotations
Description: Catalysis of the cleavage of ester linkages within deoxyribonucleic acid by creating internal breaks.
Identifier: GO:0004520
Synonyms: endodeoxyribonuclease activity
Parent terms: is a endonuclease activity; is a DNA nuclease activity
Child terms with annotated genes: single-stranded DNA endonuclease activity (6); DNA-(apurinic or apyrimidinic site) endonuclease activity (6); DNA endonuclease activity, producing 5'-phosphomonoesters (7); DNA endonuclease activity, producing 3'-phosphomonoesters (6); flap endonuclease activity (7)
Aspect: molecular function
Evidence codes: EXP inferred from experiment; IBA biological aspect of ancestor; IDA direct assay; IEA electronic annotation; IMP mutant phenotype; ISS sequence or structural similarity

Genes annotated directly (13):
- CCE1 (cruciform cutting endonuclease): enables, IDA PMID:8413191; IBA
- MKT1 (Mkt1p): enables, ISS PMID:15082763
- MLH1 (mismatch repair ATPase MLH1): contributes to, IBA
- MLH2 (mismatch repair protein MLH2): contributes to, IBA
- MMS4 (Mms4p): contributes to, IDA PMID:11641278
- MRE11 (MRX complex nuclease subunit): enables, IDA PMID:16116037; IMP PMID:23080121; IEA
- MRS1 (Mrs1p): enables, IBA
- MUS81 (Mus81p): contributes to, IDA PMID:11641278
- NUC1 (ribonuclease): enables, IDA PMID:3286639; IMP (part of mitophagy; part of regulation of mitochondrial DNA metabolic process) PMID:41638207; IBA; IEA
- PMS1 (ATP-binding mismatch repair protein): contributes to, IBA
- RAD1 (ssDNA endodeoxyribonuclease RAD1): enables, IEA
- SAE2 (ssDNA endodeoxyribonuclease SAE2): enables, EXP PMID:18042458
- SPO11 (DNA topoisomerase (ATP-hydrolyzing)): enables, ISS

Complexes and other annotated entities (3):
- Endonuclease SceI: enables, IDA PMID:2828049
- MRX double-strand break repair complex: enables, IDA PMID:27746018
- MUS81-MMS4 structure-specific endonuclease complex: enables, IDA PMID:15590332

Further genes annotated to more specific terms (17):
- APN1 (DNA-(apurinic or apyrimidinic site) lyase APN1)
- APN2 (DNA-(apurinic or apyrimidinic site) lyase APN2)
- DIN7 (exodeoxyribonuclease DIN7)
- DNA2 (bifunctional ATP-dependent DNA helicase/ssDNA endodeoxyribonuclease DNA2)
- EXO1 (Rad2 family nuclease EXO1)
- NTG1 (bifunctional N-glycosylase/AP lyase NTG1)
- NTG2 (bifunctional N-glycosylase/AP lyase NTG2)
- OGG1 (8-oxoguanine glycosylase OGG1)
- RAD10 (DNA repair protein RAD10)
- RAD2 (ssDNA endodeoxyribonuclease RAD2)
- RAD27 (multifunctional nuclease RAD27)
- RAD55 (putative DNA-dependent ATPase RAD55)
- RPS3 (40S ribosomal protein uS3 RPS3)
- SLX1 (endonuclease)
- SLX4 (Slx4p)
- TRM2 (tRNA (uracil(54)-C(5))-methyltransferase)
- YEN1 (crossover junction endodeoxyribonuclease)
